# Cyclin-like

Organism: Homo sapiens
Source: Harmonizome dataset InterPro Predicted Protein Domain Annotations
Set type: protein domain
Association: protein-protein domain associations by sequence similarity to domain signatures
Measurement: association by computational motif search

Genes (41):
CNTD1, CCNA2, CCNB3, CCNB1, CCND1, CDK5R2, RBL1, CCNC, CABLES2, BRF1, CCNL1, CCND2, CCNH, BRF2, CCNJ, RBL2, CCNK, CCNT1, CCNF, GTF2B, CCNG1, CCNT2, CCNP, CABLES1, CCNJL,
CCNI2, CCNY, CCNYL1, CCNE1, CCNG2, CCNL2, CCND3, CASD1, CCNB2, RB1, CCNI, CCNE2, CCNQ, CDK5R1, CCNA1, CCNO

Link: https://www.ebi.ac.uk/interpro/entry/IPR013763
